Disease: Johanson-Blizzard syndrome
Species: Rattus norvegicus
Database: Rat Genome Database disease ontology annotations
Description: A syndrome that involves abnormal development of the pancreas, nose and scalp, with mental retardation, hearing loss and growth failure. It is inherited in an autosomal recessive manner.
Identifier: DOID:14694
Synonyms: ectodermal dysplasia-exocrine pancreatic insufficiency; JBS; malabsorption-ectodermal dysplasia-nasal alar hypoplasia; nasal alar hypoplasia, hypothyroidism, pancreatic achylia, and congenital deafness; nasal alar hypoplasia, hypothyroidism, pancreatic achylia, congenital deafness
Parent terms: is a autosomal recessive disease; is a sensorineural hearing loss; is a imperforate anus; is a intellectual disability; is a exocrine pancreatic insufficiency; is a hypothyroidism; is a ectodermal dysplasia; is a syndrome; is a Growth Disorders
Evidence codes: ISO sequence orthology; ISS sequence or structural similarity

Genes annotated directly (1):
- Ubr1 (ubiquitin protein ligase E3 component n-recognin 1): ISO from CTD; ISO from OMIM; ISO from ClinVar PMID:16311597; 3 more
